TG(18:2(9Z,12Z)/22:5(7Z,10Z,13Z,16Z,19Z)/20:3n6)
Homo sapiens, Harmonizome dataset HMDB Metabolites of Enzymes

Link: http://www.hmdb.ca/metabolites/HMDB52804
Set type: metabolite
Association: protein-metabolite associations by manual literature curation
Measurement: association by literature curation

Genes (34):
- APOA1 (apolipoprotein A1)
- APOA4 (apolipoprotein A4)
- APOA5 (apolipoprotein A5)
- APOB (apolipoprotein B)
- APOC3 (apolipoprotein C3)
- APOE (apolipoprotein E)
- CD36 (CD36 molecule (CD36 blood group))
- CEL (carboxyl ester lipase)
- CES1 (carboxylesterase 1)
- CETP (cholesteryl ester transfer protein)
- CPT1A (carnitine palmitoyltransferase 1A)
- CPT1B (carnitine palmitoyltransferase 1B)
- CPT2 (carnitine palmitoyltransferase 2)
- DGAT1 (diacylglycerol O-acyltransferase 1)
- DGAT2 (diacylglycerol O-acyltransferase 2)
- LIPA (lipase A, lysosomal acid type)
- LIPC (lipase C, hepatic type)
- LIPE (lipase E, hormone sensitive type)
- LIPF (lipase F, gastric type)
- LIPG (lipase G, endothelial type)
- LPL (lipoprotein lipase)
- MGLL (monoglyceride lipase)
- MOGAT1 (monoacylglycerol O-acyltransferase 1)
- MOGAT2 (monoacylglycerol O-acyltransferase 2)
- MOGAT3 (monoacylglycerol O-acyltransferase 3)
- MTTP (microsomal triglyceride transfer protein)
- P4HB (prolyl 4-hydroxylase subunit beta)
- PLB1 (phospholipase B1)
- PNLIP (pancreatic lipase)
- PNLIPRP1 (pancreatic lipase related protein 1)
- PNLIPRP2 (pancreatic lipase related protein 2 (gene/pseudogene))
- PNPLA3 (patatin like domain 3, 1-acylglycerol-3-phosphate O-acyltransferase)
- PNPLA4 (patatin like domain 4, phospholipase and triacylglycerol lipase)
- SLC27A1 (solute carrier family 27 member 1)
